# positive regulation of base-excision repair (GO:1905053)

Organism: Mus musculus
Source: miEAA, GO Annotations indirect mature

microRNAs (17):
mmu-miR-1195, mmu-miR-1199-5p, mmu-miR-181a-5p, mmu-miR-190a-5p, mmu-miR-1b-5p, mmu-miR-3082-5p, mmu-miR-3089-5p, mmu-miR-34b-5p, mmu-miR-466b-3p, mmu-miR-466c-3p, mmu-miR-466m-3p, mmu-miR-466o-3p, mmu-miR-466p-3p, mmu-miR-5135, mmu-miR-759, mmu-miR-7b-5p, mmu-miR-876-5p
